NT5DC4 (Homo sapiens): relations recorded in curated interaction databases

NT5DC4 interacts with CUL5 (IntAct/BioGRID) [PMID 21145461]; PRKN (BioGRID) [PMID 35509820].